Organism: Caenorhabditis elegans
Source: WormBase phenotype annotations (part 2 of 7)

Genes whose perturbation gives this phenotype, continued:
- B0280.17: (RNAi) WBPaper00025054
- orc-2: (RNAi) WBPaper00004651; (RNAi) WBPaper00025054
- stam-1: (allele) WBPaper00040092
- crn-3: (RNAi) WBPaper00036244
- F48A11.7: (allele) WBPaper00049197; (RNAi) WBPaper00024925
- icd-1: (RNAi) WBPaper00004540; (RNAi) WBPaper00004651; (RNAi) WBPaper00005654; 6 more
- perm-4: (RNAi) WBPaper00005654
- F17C11.14: (RNAi) WBPaper00005654; (RNAi) WBPaper00024497
- acl-14 (Phospholipid/glycerol acyltransferase domain-containing protein): (RNAi) WBPaper00006395
- clc-6: (RNAi) WBPaper00004651; (RNAi) WBPaper00024497
- nssp-65: (RNAi) WBPaper00005654; (RNAi) WBPaper00006395; (RNAi) WBPaper00025054; 1 more
- plst-1: (RNAi) WBPaper00024200
- F32D8.13: (RNAi) WBPaper00004651; (RNAi) WBPaper00025054
- pax-3: (RNAi) WBPaper00035946
- sqv-2: (RNAi) WBPaper00004651; (RNAi) WBPaper00045573
- such-1: (allele) WBPaper00037650; (allele) WBPaper00037671; (RNAi) WBPaper00004651
- csn-4: (RNAi) WBPaper00006395; (RNAi) WBPaper00024497; (RNAi) WBPaper00025054; 2 more
- ntl-4: (RNAi) WBPaper00004651
- tofu-2: (RNAi) WBPaper00005599
- hgrs-1: (RNAi) WBPaper00006395; (RNAi) WBPaper00027756
- cyc-2.2 (putative cytochrome c 2.2): (RNAi) WBPaper00024944
- trpp-3: (RNAi) WBPaper00024925
- his-48: (RNAi) WBPaper00024497; (RNAi) WBPaper00025054; (RNAi) WBPaper00029258
- R07E5.17: (RNAi) WBPaper00004403; (RNAi) WBPaper00025054
- fem-2: (allele) WBPaper00035459
- B0041.9: (RNAi) WBPaper00004402; (RNAi) WBPaper00025054; (RNAi) WBPaper00024370
- nduf-2.2: (RNAi) WBPaper00006395; (RNAi) WBPaper00024497
- jmjd-1.2: (RNAi) WBPaper00024925
- him-2: (allele) WBPaper00000179
- let-51: (allele) WBPaper00000592
- ric-8: (RNAi) WBPaper00004296
- stu-14: (allele) WBPaper00003120
- fat-2: (RNAi) WBPaper00004651; (RNAi) WBPaper00024497; (RNAi) WBPaper00031804
- W03C9.5: (RNAi) WBPaper00005654; (RNAi) WBPaper00006395; (RNAi) WBPaper00025054; 5 more
- Y37E3.21: (RNAi) WBPaper00025054
- prp-6: (RNAi) WBPaper00006395; (RNAi) WBPaper00025054; (RNAi) WBPaper00029258
- F25E2.2: (RNAi) WBPaper00025054
- tag-151 (Pre-rRNA-processing protein TSR1 homolog): (RNAi) WBPaper00025054
- rnp-5 (RRM domain-containing protein): (RNAi) WBPaper00036244
- eif-4A3: (RNAi) WBPaper00031057; (RNAi) WBPaper00036244
- rpl-7: (RNAi) WBPaper00004540; (RNAi) WBPaper00004402; (RNAi) WBPaper00006395; 1 more
- nhr-80 (Nuclear hormone receptor family member nhr-80): (RNAi) WBPaper00004403; (RNAi) WBPaper00025054; (RNAi) WBPaper00027756
- H06I04.9: (RNAi) WBPaper00025054; (RNAi) WBPaper00024925
- B0545.4: (RNAi) WBPaper00027756
- srh-132: (RNAi) WBPaper00006395
- F36A2.7: (RNAi) WBPaper00004402; (RNAi) WBPaper00006395; (RNAi) WBPaper00024497; 1 more
- tts-2: (RNAi) WBPaper00005654
- chs-2: (RNAi) WBPaper00005654; (RNAi) WBPaper00045573
- ify-1: (allele) WB:WBVar00249969; (RNAi) WBPaper00005599; (RNAi) WBPaper00005654; 5 more
- sacm-1L: (RNAi) WBPaper00006395
- air-1: (allele) WB:WBVar00241853; (RNAi) WBPaper00004651; (RNAi) WBPaper00005599; 7 more
- asb-1: (RNAi) WBPaper00004403; (RNAi) WBPaper00006395; (RNAi) WBPaper00025054; 2 more
- inx-14: (RNAi) WBPaper00004651; (RNAi) WBPaper00006395; (RNAi) WBPaper00025054
- bud-13: (RNAi) WBPaper00004651; (RNAi) WBPaper00004403; (RNAi) WBPaper00005599; 7 more
- ifc-1: (RNAi) WBPaper00024590
- K03B8.4: (RNAi) WBPaper00005599; (RNAi) WBPaper00025054; (RNAi) WBPaper00004350
- tkr-3 (G-protein coupled receptors family 1 profile domain-containing protein): (RNAi) WBPaper00006395
- bir-1: (RNAi) WBPaper00024497; (RNAi) WBPaper00025054; (RNAi) WBPaper00029258; 2 more
- sri-57: (RNAi) WBPaper00006395
- 21ur-15248: (allele) WBPaper00040893
- top-2: (RNAi) WBPaper00004540; (RNAi) WBPaper00005599; (RNAi) WBPaper00006395; 1 more
- rpc-1: (RNAi) WBPaper00004651; (RNAi) WBPaper00005654
- ccd-5: (RNAi) WBPaper00025054
- msp-64: (RNAi) WBPaper00029258
- mdt-26: (RNAi) WBPaper00006395; (RNAi) WBPaper00025054
- clk-2: (allele) WBPaper00000565; (allele) WB:WBVar00241245; (RNAi) WBPaper00004651; 2 more
- C35D10.1: (RNAi) WBPaper00006395
- pph-4.1: (allele) WB:WBVar00250580; (RNAi) WBPaper00005225; (RNAi) WBPaper00025054; 1 more
- F10E9.4: (RNAi) WBPaper00024925
- mrps-24: (RNAi) WBPaper00025054
- hach-1: (RNAi) WBPaper00004403; (RNAi) WBPaper00025054
- inos-1 (Inositol-3-phosphate synthase): (RNAi) WBPaper00025054
- nol-14: (RNAi) WBPaper00024925
- F26E4.7: (RNAi) WBPaper00036429
- col-133: (RNAi) WBPaper00006395
- kbp-1: (RNAi) WBPaper00005599; (RNAi) WBPaper00005654; (RNAi) WBPaper00006395; 3 more
- dlat-1: (RNAi) WBPaper00005654; (RNAi) WBPaper00006395; (RNAi) WBPaper00025054
- F54B3.1: (RNAi) WBPaper00025054
- aph-2: (RNAi) WBPaper00025054; (RNAi) WBPaper00024925; (RNAi) WBPaper00004318
- lsm-7: (RNAi) WBPaper00004651; (RNAi) WBPaper00005654; (RNAi) WBPaper00025054; 4 more
- ttb-1: (RNAi) WBPaper00025054
- syd-9: (RNAi) WBPaper00029258
- K09H9.11: (RNAi) WBPaper00004651
- Y105C5A.1 (ELM2 domain-containing protein): (RNAi) WBPaper00004651
- klp-19 (Kinesin-like protein klp-19): (RNAi) WBPaper00004403; (RNAi) WBPaper00005654; (RNAi) WBPaper00006395; 5 more
- arl-5 (ADP-ribosylation factor-like protein 5): (RNAi) WBPaper00024631
- plk-2: (allele) WB:WBVar00250388
- mltn-5: (RNAi) WBPaper00006395
- prx-13: (RNAi) WBPaper00025054
- F47G4.4: (RNAi) WBPaper00037682
- hinf-1: (RNAi) WBPaper00029258
- sao-1 (GYF domain-containing protein;Suppressor of aph-1): (allele) WBPaper00040544; (RNAi) WBPaper00005599
- taf-9: (RNAi) WBPaper00004403; (RNAi) WBPaper00005654; (RNAi) WBPaper00006395; 1 more
- mrps-11: (RNAi) WBPaper00025054
- cki-1: (allele) WBPaper00034720; (RNAi) WBPaper00024497; (RNAi) WBPaper00006027; 1 more
- erfa-1: (RNAi) WBPaper00005654; (RNAi) WBPaper00006395
- F25G6.9: (RNAi) WBPaper00005599
- F59B1.6: (RNAi) WBPaper00025054
- srd-28: (RNAi) WBPaper00006395
- his-12 (Histone H2A): (RNAi) WBPaper00006395
- ndub-5: (RNAi) WBPaper00025054
- asb-2: (RNAi) WBPaper00025054
- cap-1: (RNAi) WBPaper00005599; (RNAi) WBPaper00005654; (RNAi) WBPaper00025054
- cct-7: (RNAi) WBPaper00005654; (RNAi) WBPaper00006395; (RNAi) WBPaper00025054
- rpl-28: (RNAi) WBPaper00006395
- T13F2.6: (RNAi) WBPaper00005599
- T26C12.1 (2-hydroxyacyl-CoA lyase 2): (RNAi) WBPaper00004651
- rack-1: (RNAi) WBPaper00005654; (RNAi) WBPaper00032287; (RNAi) WBPaper00024200; 1 more
- H31G24.3: (RNAi) WBPaper00005599
- exoc-8: (RNAi) WBPaper00025054; (RNAi) WBPaper00024925; (RNAi) WBPaper00029258
- fnta-1: (RNAi) WBPaper00005654; (RNAi) WBPaper00029258; (RNAi) WBPaper00046120
- rnp-7: (RNAi) WBPaper00004403; (RNAi) WBPaper00025054; (RNAi) WBPaper00029258; 1 more
- K07F5.12 (Transmembrane protein 144 homolog): (RNAi) WBPaper00005486
- pbs-5: (RNAi) WBPaper00004402; (RNAi) WBPaper00005553; (RNAi) WBPaper00006395; 1 more
- F49E8.7: (RNAi) WBPaper00005599; (RNAi) WBPaper00036429
- T04A8.7: (RNAi) WBPaper00004651; (RNAi) WBPaper00005599; (RNAi) WBPaper00005654; 2 more
- cpsf-1: (RNAi) WBPaper00004651; (RNAi) WBPaper00005654; (RNAi) WBPaper00006395; 4 more
- rig-1: (RNAi) WBPaper00004651
- nspb-2: (RNAi) WBPaper00006395
- klp-18: (RNAi) WBPaper00005599; (RNAi) WBPaper00005654; (RNAi) WBPaper00006395; 3 more
- vang-1: (RNAi) WBPaper00025054
- cpg-1: (RNAi) WBPaper00004540; (RNAi) WBPaper00028588
- rpl-4: (RNAi) WBPaper00004540; (RNAi) WBPaper00004402; (RNAi) WBPaper00025054; 2 more
- lsm-5: (RNAi) WBPaper00025054; (RNAi) WBPaper00024925; (RNAi) WBPaper00036244; 1 more
- smgl-2: (RNAi) WBPaper00005654; (RNAi) WBPaper00006395
- cyp-42A1: (RNAi) WBPaper00024497; (RNAi) WBPaper00029258
- F53A3.7 (DNL-type domain-containing protein): (RNAi) WBPaper00004651
- elt-6: (RNAi) WBPaper00028381
- F09E10.10: (RNAi) WBPaper00004651
- mog-5: (RNAi) WBPaper00005599; (RNAi) WBPaper00005654; (RNAi) WBPaper00006395; 5 more
- sup-37: (RNAi) WBPaper00005654
- F10E7.2: (RNAi) WBPaper00024497
- let-754: (RNAi) WBPaper00004403; (RNAi) WBPaper00005654; (RNAi) WBPaper00025054
- hmgr-1: (RNAi) WBPaper00004403; (RNAi) WBPaper00005654; (RNAi) WBPaper00006395; 1 more
- F53C3.11: (RNAi) WBPaper00006395
- ztf-1: (RNAi) WBPaper00032409
- tol-1: (allele) WBPaper00004692; (RNAi) WBPaper00004692
- ndub-2: (RNAi) WBPaper00004651; (RNAi) WBPaper00024497; (RNAi) WBPaper00025054
- sago-1: (RNAi) WBPaper00024497
- sdz-7 (SKN-1 Dependent Zygotic transcript): (RNAi) WBPaper00006395
- crn-4: (RNAi) WBPaper00037682
- fah-1: (RNAi) WBPaper00006395; (RNAi) WBPaper00024497; (RNAi) WBPaper00025054
- F14D2.11: (RNAi) WBPaper00024925
- cox-15: (RNAi) WBPaper00024925
- swsn-2.2: (RNAi) WBPaper00005599; (RNAi) WBPaper00025054; (RNAi) WBPaper00004350
- cdk-7: (RNAi) WBPaper00004651; (RNAi) WBPaper00005224; (RNAi) WBPaper00024497; 2 more
- mtl-1: (allele) WBPaper00041036
- lpd-9: (RNAi) WBPaper00004651; (RNAi) WBPaper00029258
- algn-14: (RNAi) WBPaper00045573
- ntl-3: (RNAi) WBPaper00004403; (RNAi) WBPaper00024497; (RNAi) WBPaper00025054; 1 more
- mel-11: (RNAi) WBPaper00005654; (RNAi) WBPaper00006395
- mei-1: (allele) WBPaper00032438; (RNAi) WBPaper00004402; (RNAi) WBPaper00004540; 5 more
- exo-3 (DNA-(apurinic or apyrimidinic site) endonuclease;exodeoxyribonuclease III): (RNAi) WBPaper00005599
- rps-11: (RNAi) WBPaper00004540; (RNAi) WBPaper00025054
- rpt-1: (RNAi) WBPaper00005599; (RNAi) WBPaper00006395; (RNAi) WBPaper00025054
- pro-2: (RNAi) WBPaper00005654
- gsp-2: (allele) WBPaper00032269; (RNAi) WBPaper00004651; (RNAi) WBPaper00024497; 3 more
- clec-233: (RNAi) WBPaper00005654
- rpn-2: (RNAi) WBPaper00004403; (RNAi) WBPaper00005553; (RNAi) WBPaper00006395; 1 more
- cox-4: (RNAi) WBPaper00006395; (RNAi) WBPaper00025054; (RNAi) WBPaper00064339
- Y39B6A.3 (Iron-sulfur cluster assembly 1 homolog, mitochondrial): (RNAi) WBPaper00004651; (RNAi) WBPaper00025054
- R12E2.11: (RNAi) WBPaper00006395
- C41C4.18: (RNAi) WBPaper00024925
- oig-3: (RNAi) WBPaper00029258
- gcy-33: (RNAi) WBPaper00036429
- eas-1 (putative Golgi transport protein 1): (RNAi) WBPaper00025054; (RNAi) WBPaper00029258
- ZC204.6 (uncharacterized protein): (RNAi) WBPaper00025054
- isy-1: (RNAi) WBPaper00005654; (RNAi) WBPaper00006395; (RNAi) WBPaper00024497; 4 more
- eif-1.A: (RNAi) WBPaper00005654; (RNAi) WBPaper00025054
- deb-1: (RNAi) WBPaper00024200
- vps-18: (allele) WBPaper00032272
- timm-23 (Mitochondrial import inner membrane translocase subunit TIM23): (RNAi) WBPaper00025054
- let-765: (RNAi) WBPaper00004403; (RNAi) WBPaper00025054
- zim-2: (allele) WB:WBVar00249611; (RNAi) WBPaper00005599
- nrd-1: (RNAi) WBPaper00004651
- lpd-5: (RNAi) WBPaper00004402; (RNAi) WBPaper00006395; (RNAi) WBPaper00025054; 1 more
- twk-4: (RNAi) WBPaper00024639
- nsf-1: (RNAi) WBPaper00004402; (RNAi) WBPaper00006395; (RNAi) WBPaper00025163; 1 more
- his-29: (RNAi) WBPaper00006395
- Y38E10A.33: (RNAi) WBPaper00025054
- ola-1: (RNAi) WBPaper00024497
- feh-1 (Amyloid beta A4 precursor protein-binding family B member 2-like;Protein Fe65 homolog): (RNAi) WBPaper00005169
- stu-8: (allele) WBPaper00003120
- let-2: (allele) WBPaper00000241; (allele) WB:WBVar00089070; (allele) WB:WBVar00248761; 2 more
- pal-1: (allele) WBPaper00025190; (allele) WB:WBVar00144555; (RNAi) WBPaper00004403; 5 more
- his-31: (RNAi) WBPaper00006395; (RNAi) WBPaper00025054
- rab-10: (RNAi) WBPaper00029258
- atx-2: (RNAi) WBPaper00004403; (RNAi) WBPaper00005654; (RNAi) WBPaper00006395; 3 more
- F44D12.8: (RNAi) WBPaper00004651
- Y53C12B.1: (RNAi) WBPaper00005599
- nsph-3.1: (RNAi) WBPaper00004651
- mpk-1: (RNAi) WBPaper00005654; (RNAi) WBPaper00006395
- eppl-1: (RNAi) WBPaper00006395
- pgs-1: (RNAi) WBPaper00004651
- vha-14: (RNAi) WBPaper00004403; (RNAi) WBPaper00025054
- F26F2.7: (RNAi) WBPaper00004651
- Y48G8AL.7: (RNAi) WBPaper00025054
- cdc-37: (RNAi) WBPaper00005654; (RNAi) WBPaper00006395; (RNAi) WBPaper00025054
- ndub-6: (RNAi) WBPaper00005654; (RNAi) WBPaper00006395; (RNAi) WBPaper00024497
- Y56A3A.2: (RNAi) WBPaper00005225
- his-22: (RNAi) WBPaper00006395; (RNAi) WBPaper00025054
- rbm-25: (RNAi) WBPaper00030790
- aps-2: (RNAi) WBPaper00027756; (RNAi) WBPaper00004187
- sds-22: (RNAi) WBPaper00005599; (RNAi) WBPaper00005654; (RNAi) WBPaper00006395; 1 more
- clpp-1: (RNAi) WBPaper00006395; (RNAi) WBPaper00025054
- eif-2beta: (RNAi) WBPaper00005654; (RNAi) WBPaper00006395; (RNAi) WBPaper00064339
- rpn-11: (RNAi) WBPaper00005654; (RNAi) WBPaper00005553; (RNAi) WBPaper00006395; 2 more
- hpo-35: (RNAi) WBPaper00006395
- enee-1: (RNAi) WBPaper00024925
- vab-7: (RNAi) WBPaper00025190
- his-44: (RNAi) WBPaper00006395; (RNAi) WBPaper00025054
- mdf-1: (RNAi) WBPaper00040620; (RNAi) WBPaper00044312
- W04D2.4: (RNAi) WBPaper00004651; (RNAi) WBPaper00025054
- csnk-1: (RNAi) WBPaper00004402; (RNAi) WBPaper00006395; (RNAi) WBPaper00027756; 3 more
- unc-70: (allele) WBPaper00001474; (RNAi) WBPaper00044312
- let-408: (allele) WBPaper00001474
- rfc-3: (RNAi) WBPaper00004540; (RNAi) WBPaper00005599; (RNAi) WBPaper00005654; 2 more
- tin-44: (RNAi) WBPaper00004402; (RNAi) WBPaper00006395; (RNAi) WBPaper00025054; 1 more
- C05C10.5: (RNAi) WBPaper00005599
- ifb-2: (RNAi) WBPaper00024590
- C17E7.4: (RNAi) WBPaper00005599
- C36A4.4: (RNAi) WBPaper00004403; (RNAi) WBPaper00005599; (RNAi) WBPaper00005654; 3 more
- sec-3: (RNAi) WBPaper00004651; (RNAi) WBPaper00024200
- gtf-2F2: (RNAi) WBPaper00025054
- bcas-2: (RNAi) WBPaper00005654; (RNAi) WBPaper00029258; (RNAi) WBPaper00032287; 1 more
- mdl-1 (Mad-like protein 1): (RNAi) WBPaper00006395
- trcs-2: (RNAi) WBPaper00004651
- cmd-1: (RNAi) WBPaper00006395; (RNAi) WBPaper00025054; (RNAi) WBPaper00006299
- his-73: (RNAi) WBPaper00006395; (RNAi) WBPaper00025054
- smo-1: (RNAi) WBPaper00004402; (RNAi) WBPaper00006395; (RNAi) WBPaper00024497; 9 more
- his-65 (Histone H2A): (RNAi) WBPaper00006395; (RNAi) WBPaper00024497; (RNAi) WBPaper00025054; 1 more
- let-30: (allele) WB:WBVar00089010
- hmr-1: (RNAi) WBPaper00004651; (RNAi) WBPaper00004402; (RNAi) WBPaper00006395; 7 more
- srlf-3: (RNAi) WBPaper00025054
- hmp-1: (allele) WBPaper00032115; (RNAi) WBPaper00025054; (RNAi) WBPaper00036330
- R04F11.5: (RNAi) WBPaper00025054
- idhg-1: (RNAi) WBPaper00004651
- idpp-1: (RNAi) WBPaper00005194; (RNAi) WBPaper00024244
- rpt-2 (putative 26S proteasome regulatory subunit 4): (RNAi) WBPaper00005599; (RNAi) WBPaper00005553; (RNAi) WBPaper00025054
- cpsf-2 (putative cleavage and polyadenylation specificity factor subunit 2): (RNAi) WBPaper00005599; (RNAi) WBPaper00005654; (RNAi) WBPaper00006395; 2 more
- Y71F9AL.25: (RNAi) WBPaper00005603
- sups-1: (RNAi) WBPaper00029258
- mrps-22 (Mitochondrial Ribosomal Protein, Small): (RNAi) WBPaper00005654; (RNAi) WBPaper00006395; (RNAi) WBPaper00025054
- xpb-1 (General transcription and DNA repair factor IIH helicase/translocase subunit XPB): (RNAi) WBPaper00025054; (RNAi) WBPaper00031057
- act-1: (RNAi) WBPaper00025054; (RNAi) WBPaper00024200; (RNAi) WBPaper00030943
- btb-19: (RNAi) WBPaper00024925
- Y69A2AR.18: (RNAi) WBPaper00025054
- lag-1: (allele) WBPaper00053212; (RNAi) WBPaper00005599; (RNAi) WBPaper00005654; 4 more
- wts-1: (RNAi) WBPaper00027135; (RNAi) WBPaper00034726
- dnc-1: (RNAi) WBPaper00005654; (RNAi) WBPaper00025054; (RNAi) WBPaper00004509; 2 more
- let-121: (allele) WBPaper00003985
- let-618: (allele) WBPaper00003985
- paxt-1: (RNAi) WBPaper00044759
- arx-3: (RNAi) WBPaper00004651; (RNAi) WBPaper00004403; (RNAi) WBPaper00005603; 5 more
- T23H2.3: (RNAi) WBPaper00064339
- agef-1: (RNAi) WBPaper00025054
- Y43F4B.12: (RNAi) WBPaper00004403; (RNAi) WBPaper00024497; (RNAi) WBPaper00025054; 2 more
- ztf-3: (RNAi) WBPaper00004651
- kars-1: (RNAi) WBPaper00005654; (RNAi) WBPaper00006395
- coh-1: (RNAi) WBPaper00004722; (RNAi) WBPaper00026804; (RNAi) WBPaper00005937
- tac-1: (allele) WBPaper00030890; (RNAi) WBPaper00005654; (RNAi) WBPaper00006395; 2 more
- cye-1: (RNAi) WBPaper00004402; (RNAi) WBPaper00005599; (RNAi) WBPaper00005708; 7 more
- sqv-3: (RNAi) WBPaper00004651; (RNAi) WBPaper00045573
- rhgf-1: (RNAi) WBPaper00006266
- hlh-2: (RNAi) WBPaper00005654; (RNAi) WBPaper00025054; (RNAi) WBPaper00006354; 2 more
- K04C1.5: (RNAi) WBPaper00005599
- rfc-4: (RNAi) WBPaper00004403; (RNAi) WBPaper00005599; (RNAi) WBPaper00005654; 2 more
- F31A9.2: (RNAi) WBPaper00025054
- slc-25A42: (RNAi) WBPaper00025054; (RNAi) WBPaper00058884
- his-17 (Histone H3): (RNAi) WBPaper00006395; (RNAi) WBPaper00025054
- mex-5: (RNAi) WBPaper00004769; (RNAi) WBPaper00006395; (RNAi) WBPaper00024497; 3 more
- uev-2: (RNAi) WBPaper00037682
- ndua-8: (RNAi) WBPaper00025054
- daf-31: (RNAi) WBPaper00025054; (RNAi) WBPaper00024925
- apa-2 (AP-2 complex subunit alpha): (RNAi) WBPaper00036377
- pfd-2: (RNAi) WBPaper00004651; (RNAi) WBPaper00005654; (RNAi) WBPaper00006395; 3 more
- let-146: (allele) WBPaper00003985
- end-1: (RNAi) WBPaper00029258
- F59A2.5: (RNAi) WBPaper00024925
- nemp-1: (RNAi) WBPaper00005654; (RNAi) WBPaper00006395
- zig-5: (RNAi) WBPaper00004651
- swsn-4: (allele) WBPaper00004350; (RNAi) WBPaper00025054; (RNAi) WBPaper00004350; 3 more
- C41C4.16: (RNAi) WBPaper00024925
- Y73B6A.16: (RNAi) WBPaper00005599; (RNAi) WBPaper00005486
- cyn-15: (RNAi) WBPaper00036244
- ZK686.3: (RNAi) WBPaper00004403; (RNAi) WBPaper00005654; (RNAi) WBPaper00006395; 3 more
- clsp-1: (RNAi) WBPaper00004651; (RNAi) WBPaper00029258
- R11.t3: (RNAi) WBPaper00036429
- rsr-2: (RNAi) WBPaper00024497; (RNAi) WBPaper00024925; (RNAi) WBPaper00029258
- cepr-104.3: (RNAi) WBPaper00006395
- eat-6: (RNAi) WBPaper00025054; (RNAi) WBPaper00044312
- ddx-17: (RNAi) WBPaper00025054
- T10G3.1: (RNAi) WBPaper00025054
- kxd-1: (RNAi) WBPaper00025054
- C17E4.11: (RNAi) WBPaper00025054
- wdr-23: (allele) WB:WBVar00250781
- usp-39: (RNAi) WBPaper00005654; (RNAi) WBPaper00006395; (RNAi) WBPaper00029258; 1 more
- sec-62: (RNAi) WBPaper00025054
- C34E10.10: (allele) WBPaper00024944
- nspb-1: (RNAi) WBPaper00006395
- K06H7.1: (RNAi) WBPaper00004403; (RNAi) WBPaper00025054
- dut-1: (RNAi) WBPaper00005599; (RNAi) WBPaper00025054; (RNAi) WBPaper00005193; 3 more
- T26A8.4: (RNAi) WBPaper00005599; (RNAi) WBPaper00006395; (RNAi) WBPaper00005486
- gpc-2: (RNAi) WBPaper00004576; (RNAi) WBPaper00006395; (RNAi) WBPaper00025054; 2 more
- nol-56: (RNAi) WBPaper00005654
- rpl-18: (RNAi) WBPaper00025054
- C16C8.4: (RNAi) WBPaper00005599
- Y57G7A.5: (RNAi) WBPaper00004651; (RNAi) WBPaper00024497
- mog-4: (RNAi) WBPaper00005599; (RNAi) WBPaper00005654; (RNAi) WBPaper00025054; 4 more
- epc-1: (RNAi) WBPaper00025054; (RNAi) WBPaper00013412
- snt-2: (RNAi) WBPaper00004403
- nex-3: (RNAi) WBPaper00024497; (RNAi) WBPaper00029258
- znf-622: (RNAi) WBPaper00004403; (RNAi) WBPaper00005654; (RNAi) WBPaper00024497; 1 more
- gei-4: (RNAi) WBPaper00004403; (RNAi) WBPaper00005654; (RNAi) WBPaper00006395; 1 more
- C25H3.7: (RNAi) WBPaper00024497
- sna-2: (RNAi) WBPaper00004540; (RNAi) WBPaper00004651; (RNAi) WBPaper00005599; 4 more
- cand-1: (allele) WB:WBVar00250656
- sqv-7: (RNAi) WBPaper00024925
- pqn-22: (RNAi) WBPaper00004651
- his-69: (RNAi) WBPaper00006395; (RNAi) WBPaper00024497; (RNAi) WBPaper00029258
- sucg-1: (RNAi) WBPaper00005599
- his-5: (RNAi) WBPaper00006395; (RNAi) WBPaper00024497; (RNAi) WBPaper00025054; 1 more
- scpl-4 (Mitochondrial import inner membrane translocase subunit TIM50): (RNAi) WBPaper00025054
- mrps-27: (RNAi) WBPaper00005654; (RNAi) WBPaper00024497; (RNAi) WBPaper00025054
- did-2: (RNAi) WBPaper00024497; (RNAi) WBPaper00064339
- dhsl-4: (RNAi) WBPaper00025054
- F23F1.5 (Snurportin-1): (RNAi) WBPaper00005654; (RNAi) WBPaper00006395; (RNAi) WBPaper00024497; 2 more
- hxk-1: (RNAi) WBPaper00024925
- thoc-5: (RNAi) WBPaper00036244
- rsp-4: (RNAi) WBPaper00004261; (RNAi) WBPaper00036244
- Y71F9AM.7: (RNAi) WBPaper00004651
- C39B5.2: (RNAi) WBPaper00025054
- rpt-4 (putative 26S proteasome regulatory subunit 10B): (RNAi) WBPaper00005654; (RNAi) WBPaper00005553; (RNAi) WBPaper00006395; 2 more
- col-146: (RNAi) WBPaper00006317
- C36B1.6: (RNAi) WBPaper00006395
- ptp-3: (RNAi) WBPaper00005259
- F54D5.9: (RNAi) WBPaper00005599; (RNAi) WBPaper00031056
- inf-1: (RNAi) WBPaper00004403; (RNAi) WBPaper00006395; (RNAi) WBPaper00025054; 1 more
- C16B8.4: (RNAi) WBPaper00004651
- fkb-5: (RNAi) WBPaper00064339
- swsn-7: (RNAi) WBPaper00004651; (RNAi) WBPaper00005654; (RNAi) WBPaper00006395; 1 more
- hcf-1: (allele) WBPaper00031249; (allele) WBPaper00032232
- wdr-20: (RNAi) WBPaper00005599
- ucr-1: (RNAi) WBPaper00004403; (RNAi) WBPaper00005654; (RNAi) WBPaper00006395; 2 more
- mig-32: (RNAi) WBPaper00025054
- Y47G6A.36: (RNAi) WBPaper00035659
- ruvb-2: (RNAi) WBPaper00005599; (RNAi) WBPaper00005654; (RNAi) WBPaper00006395; 2 more
- sax-2: (RNAi) WBPaper00027135
- arx-6 (putative actin-related protein 2/3 complex subunit 4): (RNAi) WBPaper00005603; (RNAi) WBPaper00006395; (RNAi) WBPaper00005843
- T07F12.1: (RNAi) WBPaper00044312
- dhc-1: (allele) WBPaper00001274; (allele) WBPaper00030897; (RNAi) WBPaper00004402; 9 more
- praf-3: (RNAi) WBPaper00006395
- swsn-3: (RNAi) WBPaper00005654; (RNAi) WBPaper00006395; (RNAi) WBPaper00025054; 1 more
- Y49G5B.1 (Activin_recp domain-containing protein): (RNAi) WBPaper00004651
- mrps-10 (Small ribosomal subunit protein uS10m): (RNAi) WBPaper00005654
- tpxl-1: (RNAi) WBPaper00004402; (RNAi) WBPaper00006395; (RNAi) WBPaper00025054
- C04F5.8: (RNAi) WBPaper00024925
- mop-25.1 (Mo25 family protein): (RNAi) WBPaper00028381
- EEED8.3: (RNAi) WBPaper00005599
- cus-2: (RNAi) WBPaper00036244
- citk-1: (RNAi) WBPaper00024200
- F38A1.13: (RNAi) WBPaper00006395
- Y49F6B.2: (RNAi) WBPaper00025054
- mrpl-44: (RNAi) WBPaper00005654; (RNAi) WBPaper00024497
- spe-11: (allele) WBPaper00059655
- acs-17: (RNAi) WBPaper00028381
- cdc-48.3 (ATPase family protein 2 homolog): (RNAi) WBPaper00004402; (RNAi) WBPaper00032264; (RNAi) WBPaper00025163; 1 more
- daf-11 (Receptor-type guanylate cyclase daf-11;guanylate cyclase): (RNAi) WBPaper00004651
- aph-1: (allele) WBPaper00005082; (allele) WBPaper00040544; (RNAi) WBPaper00025054; 4 more
- glp-4: (RNAi) WBPaper00004402; (RNAi) WBPaper00025054
- ndab-2: (RNAi) WBPaper00004651; (RNAi) WBPaper00005654
- R53.4: (RNAi) WBPaper00004540; (RNAi) WBPaper00005654; (RNAi) WBPaper00006395; 2 more
- utx-1: (RNAi) WBPaper00005599
- Y67H2A.10: (RNAi) WBPaper00025054
- pdr-1: (RNAi) WBPaper00025054
- ntl-2.1: (RNAi) WBPaper00005654
- taf-6.2: (allele) WB:WBVar00600716; (allele) WB:WBVar00600717; (RNAi) WBPaper00025054
- spin-2 (Major facilitator superfamily (MFS) profile domain-containing protein): (RNAi) WBPaper00004651
- melo-2: (RNAi) WBPaper00005599
- cogc-1: (RNAi) WBPaper00024497
- sup-35: (allele) WB:WBVar00250774; (RNAi) WBPaper00029258
- hpo-18: (RNAi) WBPaper00005654; (RNAi) WBPaper00006395; (RNAi) WBPaper00025054; 1 more
- cyn-7: (RNAi) WBPaper00004651; (RNAi) WBPaper00036244
- csn-2: (RNAi) WBPaper00004402; (RNAi) WBPaper00005599; (RNAi) WBPaper00006395; 1 more
- F02E9.3: (RNAi) WBPaper00036429
- mcm-3AP: (RNAi) WBPaper00005654; (RNAi) WBPaper00006395; (RNAi) WBPaper00025054
- nmad-1: (RNAi) WBPaper00004651; (RNAi) WBPaper00036429
- erm-1: (RNAi) WBPaper00006395; (RNAi) WBPaper00024200; (RNAi) WBPaper00044312
- rps-16: (RNAi) WBPaper00025054
- R06B9.7: (allele) WBPaper00004408
- acr-6: (RNAi) WBPaper00004651
- pat-10: (RNAi) WBPaper00006395; (RNAi) WBPaper00025054
- ngp-1: (RNAi) WBPaper00004651; (RNAi) WBPaper00064339
- let-858: (allele) WB:WBVar00051377; (RNAi) WBPaper00005654; (RNAi) WBPaper00006395; 3 more
- gtf-2H1: (RNAi) WBPaper00006395; (RNAi) WBPaper00025054
- chk-2: (RNAi) WBPaper00029258
- ptr-25: (RNAi) WBPaper00024497
- ragc-1: (RNAi) WBPaper00006395
- lin-15B: (RNAi) WBPaper00004651
- F21H7.3: (RNAi) WBPaper00005654
- msp-152: (RNAi) WBPaper00006395
- meg-3: (RNAi) WBPaper00005194
- Y71G12B.13: (RNAi) WBPaper00025054
- unc-85 (putative histone chaperone asf-1): (RNAi) WBPaper00024925; (RNAi) WBPaper00032922
- klp-7: (allele) WBPaper00050930; (RNAi) WBPaper00004403; (RNAi) WBPaper00004513; 4 more
- let-252: (allele) WB:WBVar00089024
- mgl-2: (RNAi) WBPaper00004651
- Y37H9A.5: (RNAi) WBPaper00005654; (RNAi) WBPaper00025054
- tag-267: (RNAi) WBPaper00024925
- Y57E12AL.6: (RNAi) WBPaper00006395; (RNAi) WBPaper00025054
- akap-1: (RNAi) WBPaper00004651; (RNAi) WBPaper00005654
- pola-1: (RNAi) WBPaper00005654; (RNAi) WBPaper00006395; (RNAi) WBPaper00025054
- mei-2: (allele) WBPaper00032438; (RNAi) WBPaper00004402; (RNAi) WBPaper00004651; 4 more
- elli-1: (allele) WBPaper00050743; (RNAi) WBPaper00024925; (RNAi) WBPaper00050743
- ifa-1: (RNAi) WBPaper00024590; (RNAi) WBPaper00024200
- C33C12.4 (Conserved secreted protein): (RNAi) WBPaper00006395
- gpd-4: (RNAi) WBPaper00005599; (RNAi) WBPaper00025054; (RNAi) WBPaper00044312
- acbp-6: (RNAi) WBPaper00024925
- gpch-1: (RNAi) WBPaper00036429; (RNAi) WBPaper00036244
- ril-1: (RNAi) WBPaper00005654; (RNAi) WBPaper00006395; (RNAi) WBPaper00025054
- cbp-3: (RNAi) WBPaper00004403; (RNAi) WBPaper00025054; (RNAi) WBPaper00029258
- pha-1: (allele) WB:WBVar00144583; (RNAi) WBPaper00027756; (RNAi) WBPaper00056424
- gex-2: (RNAi) WBPaper00005654; (RNAi) WBPaper00006395; (RNAi) WBPaper00032090; 3 more
- col-155: (RNAi) WBPaper00006395
- nhr-25: (allele) WBPaper00025190; (RNAi) WBPaper00024419; (RNAi) WBPaper00025190
- nlp-20: (RNAi) WBPaper00025054
- trap-1: (RNAi) WBPaper00025054
- ceh-40: (RNAi) WBPaper00025190; (RNAi) WBPaper00005629
- dhfr-1: (RNAi) WBPaper00025054; (RNAi) WBPaper00029258
- F33E11.2: (RNAi) WBPaper00005599; (RNAi) WBPaper00005486
- ulp-4: (allele) WB:WBVar00250579; (RNAi) WBPaper00024925
- emb-8: (RNAi) WBPaper00004403; (RNAi) WBPaper00004651; (RNAi) WBPaper00005654; 4 more
- eif-2Bdelta: (RNAi) WBPaper00005599; (RNAi) WBPaper00005654
- T26E3.7: (RNAi) WBPaper00024497
- rmh-1: (RNAi) WBPaper00024925
- B0393.8: (RNAi) WBPaper00004403
- ile-2: (RNAi) WBPaper00024497
- C55B7.3: (RNAi) WBPaper00004651
- mir-8205: (RNAi) WBPaper00024925; (RNAi) WBPaper00029258
- sqt-1: (RNAi) WBPaper00025054
- T20D3.14 (CHCH domain-containing protein): (RNAi) WBPaper00024925
- F10E7.11: (RNAi) WBPaper00024497
- fbf-1: (RNAi) WBPaper00027756; (RNAi) WBPaper00004396; (RNAi) WBPaper00027724
- Y71H2B.2: (RNAi) WBPaper00025054
- cya-2: (RNAi) WBPaper00025054
- let-245: (allele) WB:WBVar00089093
- rpoa-12: (RNAi) WBPaper00005654
- eftu-2: (RNAi) WBPaper00005599; (RNAi) WBPaper00005654; (RNAi) WBPaper00006395; 4 more
- hpx-2: (RNAi) WBPaper00004651
- R12C12.7: (RNAi) WBPaper00006395
- K11H12.13: (RNAi) WBPaper00025054
- F29C12.6: (RNAi) WBPaper00006395
- ddx-15: (RNAi) WBPaper00005654; (RNAi) WBPaper00006395; (RNAi) WBPaper00032287
- dpy-22: (RNAi) WBPaper00027756; (RNAi) WBPaper00027135; (RNAi) WBPaper00024228; 2 more
- gex-4: (RNAi) WBPaper00004403; (RNAi) WBPaper00024497; (RNAi) WBPaper00025054
- clu-1: (RNAi) WBPaper00004651
- unc-130: (RNAi) WBPaper00040284
- rsa-2 (Regulator of spindle assembly protein 2): (RNAi) WBPaper00005654; (RNAi) WBPaper00006395
- hlh-25: (RNAi) WBPaper00006395
- lsy-22: (allele) WBPaper00036225; (RNAi) WBPaper00004402; (RNAi) WBPaper00006395
- R186.3: (RNAi) WBPaper00025054
- sftb-1: (RNAi) WBPaper00005654; (RNAi) WBPaper00006395; (RNAi) WBPaper00025054; 3 more
- glc-2: (RNAi) WBPaper00025054
- VB0393L.2: (RNAi) WBPaper00004403
- C33G8.2: (RNAi) WBPaper00024200
- F26D10.24: (RNAi) WBPaper00024497; (RNAi) WBPaper00044312
- iffb-1: (RNAi) WBPaper00025054
- rpl-39: (RNAi) WBPaper00006395; (RNAi) WBPaper00025054
- gst-25 (Glutathione S-transferase): (RNAi) WBPaper00029258
- yars-1: (RNAi) WBPaper00025054
- T20B12.3: (RNAi) WBPaper00024925
- dxbp-1: (RNAi) WBPaper00004402; (RNAi) WBPaper00024497; (RNAi) WBPaper00025054; 3 more
- rga-3 (Rho-GAP domain-containing protein): (RNAi) WBPaper00005599; (RNAi) WBPaper00006395; (RNAi) WBPaper00025054
- mrpl-51: (RNAi) WBPaper00024925
- rpl-6: (RNAi) WBPaper00004403; (RNAi) WBPaper00006395; (RNAi) WBPaper00025054
- ddx-23: (RNAi) WBPaper00004403; (RNAi) WBPaper00005599; (RNAi) WBPaper00005654; 6 more
- sams-5: (RNAi) WBPaper00029258
- F56A11.6: (RNAi) WBPaper00005123

Phenotype: embryonic lethal
Animals die during embryonic development. In C. elegans, often assayed as refractile eggs that fail to hatch; when applied to large-scale RNAi screens in C. elegans, more than 10% of embryos die.
Identifier: WBPhenotype:0000050
Parent terms: is a lethal; is a embryonic development variant
Child terms with annotated genes: maternal effect lethal emb (193); paralyzed arrested elongation two fold (27); failure to hatch (61); cytokinesis variant emb (286); embryonic lethal late emb (75); early embryonic lethal (1135); embryonic cell patterning variant (4)
